Organism: Homo sapiens
Source: ChEA3 tissue library, retina
Content: genes co-expressed with the factor in samples of this tissue

Co-expressed genes (300):
KCNN4, S100A16, CBR3, GJD3, CKLF-CMTM1, TWIST1, TAGLN2, ULBP2, PCED1B, NIBAN2, STBD1, PLCB3, ITPKA, EIF5A, LRRC8E, PPP1R14B, ARTN, VASP, REXO2, LMO7, LMNA, WNT10B, ADAT3, S100A3, UCN2,
ITGA5, MYOF, TBXA2R, FLOT1, ASF1B, TOR4A, RRS1, MAP7D3, AP1M2, IRX3, RP11-29H23.5, IFNWP19, ARPC1B, PLIN3, NKX2-5, CDKN2A, AXL, IRAK1, RARG, FHL2, KRT8P47, PLEKHN1, ADK, ANXA2, CBR1,
AP1S1, WBP1LP2, FHOD1, CTU1, PRR5L, TNFRSF12A, HTR1D, CTTN, BAG3, PHLDA2, TM4SF1, C12orf75, PLEKHF1, MSRB3, GLRX2, NANS, PSMD4P1, LGALS1, CPNE7, IFRD2, DCBLD1, CD151, ARPC5, C17orf67, PDF,
GPR176, FADD, CPOX, ATP8B1, ERLIN1, AVEN, FOSL1, RPS9P1, NIPA2, CITED2, CAPN2, PPP4C, STK17A, CAVIN1, NKX3-2, CFAP119, RP11-603B24.2, CLCF1, RAB10, HRCT1, NMU, EDEM1, EMP3, DRAP1, VCL,
ETHE1, CAPN15, CMTM1, MID1IP1, SAE1, WNT5B, CALHM2, TK1, CAP1, GBX2, RP11-5A19.5, STAT6, TPM4, ARHGEF1, CENPN, CDKN2C, CMKLR2, UAP1, CCBE1, HSF2BP, PVR, TLN1, TOMM34, STEAP1, RNASEH1,
PAWR, FLNA, CFL1, TFDP1, NAA50, CYFIP1, MLPH, DLC1, SYNC, PLEKHH3, TNFRSF11A, STC2, KCNIP3, CSPG4P13, CCDC137, GLIPR1, CLIC1, SDC1, SHOX2, FOXE1, ARPC5L, ADISSP, RASA3, CCDC190, AC093616.4,
SH3RF1, IKBKE, LRRFIP1, CORO1C, DECR2, ADRA1B, GNB1L, NPM1P9, VEGFC, ATP1B3, TWIST2, RALB, RP11-80H5.5, CFAP45, DYNC2I2, DIAPH3, HACD2, ZNRF2P1, YY2, KMT5A, ZBTB45P1, VAMP5, DOK1, RECQL, THOC6,
ITGB1, MSN, NUTF2, FTSJ1, SAPCD2, DYSF, CSPG4, BMAL2, FOXC2, ACTN4, TWF2, GLIS1, IFNE, ARRDC2, ZNF598, GLRX3, NAT1, SAC3D1, LOC440461, TAX1BP3, RIN1, TLR4, AMIGO2, LRRC59, DVL1,
CTB-75G16.1, TGFB1I1, HEXIM1, ENTPD7, TXN, IQGAP1, POLR2L, RAB35, STEAP3, MCIDAS, TUFT1, LAMP1, SYDE1, RHBDF1, WDR4, CTXN1, MT1E, ARPC2, ZNF703, PPM1F, PDCD1LG2, ANKLE2, KRT81, PDLIM7, CD58,
ANLN, SLC22A4, ARPC4, PLK2, FRMD6, ALG1L6P, NRGN, RUNX2, DNASE1L2, FPGS, DLG1, MBNL1, TXNRD1, CSRP1, FMNL1, ANKRD1, ADAM9, SWAP70, ADAMTSL1, SERPINB8, REEP4, ESYT2, STK17B, MICB, SLC35A2,
CEP55, INHBA, MRM1, TRAM2, YKT6, POP1, ACOT9, DBNL, KLF2, FHL3, CLIC4, ITGA3, PACSIN3, RP11-1070B7.2, CTC-281F24.5, TMEM165, FXYD5, SH3BP4, ALYREF, TUBB6, MRPS34, FOXL2, ILK, ARHGAP18, ANO10,
PTGER4, PLS3, RGS4, PSMD2, FBXL8, CCN1, DTYMK, HNRNPA1P33, PRSS23, NR3C1, ATL3, MYDGF, DSTN, RASSF1, ANTXR2, ISG15, UGDH, EPOP, SPATC1L, LRFN4, EIF2AK4, MAFG, PAPSS2, PSMG1, ZDHHC7

Transcription factor: FOXA1 (forkhead box A1)
